# negative regulation of nervous system development

Organism: Homo sapiens
Source: Harmonizome dataset GO Biological Process Annotations 2023
Set type: biological process
Association: gene-biological process associations from curated gene annotations
Measurement: association by literature curation

Any process that stops, prevents, or reduces the frequency, rate or extent of nervous system development, the origin and formation of nervous tissue. (Gene Ontology, GO_0051961)

Genes (19):
ROBO2 ELAPOR2 SLIT1 APLP2 NOTCH1 PAX6 IL1B B2M WNT7A MBD1 HOOK3 CCL11 DYNLT1 WNT3A TLR2 IL6 REST TNF SORL1

Link: http://amigo.geneontology.org/amigo/term/GO_0051961
